Organism: Homo sapiens
Source: Enrichr library PFOCR Pathways 2023
Set type: genes read from a pathway figure of a published paper
Resource: https://pfocr.wikipathways.org/

Genes (13):
ACO2, ADH4, ADH5, CDC34, ENO1, ENO1B, ENO2, IDH1, IDH2, MDH1, MDH2, PDC, PGK1

Gene list: PMC3992631 F3
Study: PMC3992631
